Organism: Mus musculus
Source: Mouse Genome Informatics, Mammalian Phenotype annotations of single-gene genotypes

Genes whose perturbation gives this phenotype (2):
- Cdkn1b (cyclin dependent kinase inhibitor 1B): Cdkn1b<tm1Mlf>/Cdkn1b<tm1Mlf> PMID:8646781
- Pou4f1 (POU domain, class 4, transcription factor 1): Pou4f1<tm1Nat>/Pou4f1<tm1Nat> PMID:8876243

Further genes annotated to more specific terms (17):
Agtr2, Brd2, Chd7, Chtop, Gli3, Ltap1, Morc2a, Mycbp2, Nrp2, Psph, Rpgrip1l, Sema3f, Setd5, Sh3pxd2a, Smg9, Trim67, Trp53bp2

Phenotype: abnormal epithalamus morphology
any structural anomaly of the small dorsomedial area of the thalamus including the habenular nuclei and associated fiber bundles, the pineal body, and the epithelial roof of the third ventricle
Identifier: MP:0000840
Parent terms: is a abnormal diencephalon morphology
Child terms with annotated genes: abnormal pineal gland morphology (11); abnormal habenula morphology (5); abnormal stria medullaris morphology (1)
